Transcription factor: SCML4 (Scm polycomb group protein like 4)
Species: Homo sapiens
Database: ChEA3 tissue library, cervix
Content: genes co-expressed with the factor in samples of this tissue

Co-expressed genes (300):
POU5F1, AOC4P, FFAR4, TRPM1, LURAP1, PCDHGB8P, RPS18P6, RP11-209M4.1, UTY, ZNF962P, CASS4, TREML4, RPL6P2, LDLRAD1, RP4-576H24.2, HMGN1P10, RPL6P8, RP11-331G2.6, MINAR2, B3GNT6, UNC79, SLC22A11, SRGN, SAT1, USP9YP3,
RPL9P18, RP1-181J22.1, CCDC158, AC009961.2, MEFV, ARG1, AP000281.1, TLR1, GBP5, SPATA31C1, DACH2, RPL21P42, VMO1, TDRD6, FRMD1, AC007906.1, RPL23AP16, GABRA4, OR1AB1P, STAR, GPR18, FCRL4, C2orf80, ZFP3, CLEC12B,
CFAP221, ST8SIA5, CYCSP40, MDH1B, S100Z, TASL, ADGRD2, RPL21P126, LILRA3, PDLIM1P4, LYL1, RP11-128B16.5, CYP4F8, MNDA, RP1L1, LRRC37A9P, PSME2P2, RPL23AP75, MRLN, CTC-281F24.3, EEF1A1P17, AC005086.1, CTC-539A10.7, CYRIA, RP11-365F18.3,
ANKRD22, ZNF626, UNC13C, MRPS36P1, LILRB2, OSM, C3AR1, SERPINE3, RP11-119H12.1, RP11-231P20.2, PPIAL4E, VSNL1, TMEM169, BSND, IL23R, LILRB1, GIPR, BATF, RP11-466F5.3, KRT8P25, EPSTI1, TSPAN10, GBP4, RPS27AP3, APOBEC3A,
CCT6B, TRIM73, PTPRC, PRSS55, RP11-208P4.1, CXorf65, LILRA5, IDO1, FPR2, ASIC4, APOA2, CCN6, CLECL1, HNRNPA3P2, AC025750.7, AC005300.5, LILRA1, VN1R1, SLC12A1, SFT2D1, RP4-756H11.5, DNASE1L3, RPL12P37, ARHGAP25, CASP1,
HLA-F, CLEC4A, EVI2A, RPL15P21, UBE2B, CCR3, G0S2, CPA6, GBP1, TRGC2, RP11-157G21.2, RPS12P18, LYZ, RPL5P27, IRAK4, TATDN3, RMC1, WBP4, ELMOD1, AC105342.1, CAMTA1, CGRRF1, RP11-612J15.3, QTMAN, CATSPERB,
AGMO, MYO15A, AC063976.7, CNGA1, LGALS4, RP11-583F2.1, GCA, NPL, TSPAN32, CTD-2062A1.2, RENBP, RP11-83A24.1, TMSB4XP2, MAP3K13, RP11-807C20.2, RPL23AP19, HCK, IL2RA, RP11-680H20.1, FAM197Y3, NANOGP8, BIN2, NDUFB4P3, ELOCP22, NANOGP7,
RP11-323C15.1, ZNF733P, RP13-313G19.2, RPL34P3, GCSHP4, RP11-32P22.1, TTC39DP, BEND7P1, USP12PX, RP11-420K14.2, ATP5MC1P3, SIGLEC12, RP11-419L20.2, AC005189.6, SRP19, RP11-157D18.2, RPS6P21, GVINP1, B2M, CH17-60O17.11, IGHVII-44-2D, RP11-489M13.1, YWHAQP7, PPBP, LRRC18,
KLKP1, PLAAT4, NAMPTP1, SELL, TRMT112P3, CD46P1, CTC-458A3.1, CYTH4, AC012454.4, FPR1, TDO2, KARS1P3, RNF13, EIF3LP1, CSF3R, KCNA1, LCP1, HLA-DOB, TPM3P8, PTMAP8, OR7D2, PRR27, TNFSF13B, LRRC37A7P, CLEC2B,
EVI2B, SLAMF1, RPS18P13, TREML3P, BTBD19, OR52K3P, IL12B, SLC30A4, SPATC1, CXCL16, MMP12, PIK3AP1, CREM, HSCB, EAF2, MYO1F, RP11-297L17.6, RP11-248J23.5, NMI, GPR132, AC107983.4, OR10V3P, CTB-159G17.3, CLEC4M, COXFA4L3,
CHST7, CCNH, FTH1P10, DHRS9, PECAM1, ANP32D, DDX10P1, RNASET2, PLA2G2C, CD48, SLC9A4, AC092155.1, RP11-358L22.2, IPO7P1, ZNF407, ACSL1, IQGAP2, TREM1, SCLT1, LPAR6, OSBPL6, HTR7P1, RP11-1348G14.1, RPL21P116, AGBL4,
ITK, KLHL28, SLC19A4P, CACNA1F, RP11-568J23.1, RASAL3, SCAPER, CD209, USP15, CLEC4D, Z97634.3, PLAUR, CD300LF, AC092569.2, ATG3, PRSS30P, TCERG1L, CXCR2, DNAH3, MROH7-TTC4, RP11-551L14.4, SIGLEC10, CAPS, LARP1BP2, RP11-386I23.1
